Organism: Macaca mulatta
Source: Gene Ontology annotations
Aspect: molecular function
Evidence codes: IEA electronic annotation

Genes annotated directly (1):
- PIGZ (phosphatidylinositol glycan anchor biosynthesis class Z): enables, IEA

GO term: dol-P-Man:Man(3)GlcN-acyl-PI alpha-1,2-mannosyltransferase activity
Catalysis of the transfer of an alpha-D-mannosyl residue from dolichol-P-mannose to Man(3)-GlcN-acyl-PI, forming an alpha-(1->2)-D-mannosyl-D-mannose linkage. This transfers a fourth mannose to the GPI precursor, which is only present in some organisms/cell types.
Identifier: GO:0120565
Synonyms: glycosylphosphatidylinositol-mannosyltransferase IV activity; GPI-MT-IV activity
Parent terms: is a alpha-1,2-mannosyltransferase activity; is a GPI mannosyltransferase activity
